histamine catabolic process
Bos taurus, Gene Ontology annotations

The chemical reactions and pathways resulting in the breakdown of histamine, a physiologically active amine, found in plant and animal tissue and released from mast cells as part of an allergic reaction in humans.

Identifier: GO:0001695
Synonyms: histamine breakdown; histamine catabolism; histamine degradation
Parent terms: is a histamine metabolic process; is a biogenic amine catabolic process; is a imidazole-containing compound catabolic process
Aspect: biological process
Evidence codes: IEA electronic annotation; ISS sequence or structural similarity

Genes annotated directly (1):
- HNMT (histamine N-methyltransferase): involved in, ISS; IEA
